ILsoDL(WBbt:0004521)
Caenorhabditis elegans, WormEnrichr library Anatomic Associations WormBase 2018

Set type: genes associated with an anatomical structure

Genes (11):
- dpy-31 (Zinc metalloproteinase dpy-31)
- ets-4 (Transcription factor ets-4)
- gsp-4 (Serine/threonine-protein phosphatase PP1-delta)
- inx-12 (Innexin-12)
- inx-13 (Innexin)
- inx-8 (Innexin-8)
- itx-1 (InTestinal NeureXin-like)
- lev-8 (AcetylCholine Receptor)
- pnc-1 (nicotinamidase)
- ptr-10 (SSD domain-containing protein)
- wrt-6 (Warthog protein 6 N-product)
